Organism: Mus musculus
Source: Mouse Genome Informatics, Mammalian Phenotype annotations of single-gene genotypes

Genes whose perturbation gives this phenotype (7):
- Nalcn (sodium leak channel, non-selective): Nalcn<Drl>/Nalcn<+> PMID:27806374; Nalcn<em1Iiis>/Nalcn<+> PMID:27806374
- Mbnl2 (muscleblind like splicing factor 2): Mbnl2<tm1.1Sws>/Mbnl2<tm1.1Sws> PMID:22884328
- Npsr1 (neuropeptide S receptor 1): Npsr1<em1Yfu>/Npsr1<+> PMID:31619542
- Sik3 (SIK family kinase 3): Sik3<Slp>/Sik3<+> PMID:27806374; Sik3<Slp>/Sik3<Slp> PMID:27806374
- Atp1a3 (ATPase, Na+/K+ transporting, alpha 3 polypeptide): Atp1a3<Myk>/Atp1a3<+> PMID:22025725
- Hcrtr2 (hypocretin (orexin) receptor 2): Hcrtr2<tm1Ywa>/Hcrtr2<tm1Ywa> PMID:12797957
- Hcrt (hypocretin): Hcrt<tm1Ywa>/Hcrt<tm1Ywa> PMID:12797957

Further genes annotated to more specific terms (16):
Adcy3, Cacna1b, Chrm3, Fos, Fosb, Ghrhr, Il6, Lep, Mchr1, Nos2, Npas2, P2rx7, St3gal4, Tfap2b, Tshr, Upf3b

Phenotype: abnormal paradoxical sleep pattern
any anomaly in the frequency or duration of the sleep stage in which dreams occur and the body undergoes marked changes including rapid eye movement, loss of reflexes, and increased pulse rate and brain activity
Identifier: MP:0012288
Synonyms: abnormal rapid eye movement sleep pattern; abnormal REM sleep pattern
Parent terms: is a abnormal sleep pattern
Child terms with annotated genes: abnormal frequency of paradoxical sleep (19)
